Phenotype: decreased cell migration in hyoid crest
Species: Xenopus tropicalis
Database: Xenbase phenotype annotations
Description: A decreased occurrence of cell migration in hyoid crest.
Identifier: XPO:0133384

Genes whose perturbation gives this phenotype (1):
- hif1a (hypoxia inducible factor 1 subunit alpha): morpholino injection PMID:35065905
